Organism: Homo sapiens
Source: miEAA, NPInter mature

microRNAs (20):
- hsa-miR-374a-3p
- hsa-miR-365b-3p
- hsa-miR-10b-3p
- hsa-miR-449b-3p
- hsa-miR-384
- hsa-miR-330-3p
- hsa-miR-125a-3p
- hsa-miR-495-3p
- hsa-miR-34c-5p
- hsa-miR-7153-5p
- hsa-miR-5688
- hsa-miR-449a
- hsa-miR-4319
- hsa-miR-10a-3p
- hsa-miR-146b-5p
- hsa-miR-146a-3p
- hsa-miR-34a-3p
- hsa-miR-374b-3p
- hsa-miR-365a-3p
- hsa-miR-125b-5p

microRNA set: NONHSAG000032
